Organism: Danio rerio
Source: Gene Ontology annotations
Aspect: biological process
Evidence codes: IBA biological aspect of ancestor

Genes annotated directly (1):
- slc25a10a (solute carrier family 25 member 10a): involved in, IBA

GO term: malate transmembrane transport
A process in which a malate ion is transported across a membrane.
Identifier: GO:0071423
Synonyms: malate membrane transport; transmembrane malate transport
Parent terms: is a malate transport; is a carboxylic acid transmembrane transport
